Organism: Homo sapiens
Source: DISEASES (Jensen lab), knowledge channel; confidence from 1 to 5

Genes annotated directly (2):
- HSD17B3 (hydroxysteroid 17-beta dehydrogenase 3): confidence 5, MedlinePlus | confidence 4, UniProtKB-KW
- LHCGR (luteinizing hormone/choriogonadotropin receptor): confidence 5, MedlinePlus

Genes annotated directly: confidence 4, UniProtKB-KW (6):
AR, CYP19A1, SRD5A2, NR3C1, AMHR2, AMH

Further genes annotated to more specific terms (1):
HSD17B4

Term: pseudohermaphroditism
Identifier: DOID:3765
Synonyms: indeterminate sex and pseudohermaphroditism
Parent terms: is a disorder of sexual development
Child terms with annotated genes: 17-beta hydroxysteroid dehydrogenase 3 deficiency (2); Leydig cell hypoplasia (1)
